microRNA set: IL13RA1
Species: Homo sapiens
Database: miEAA, miRTarBase mature

microRNAs (2):
hsa-miR-155-5p hsa-miR-143-3p
